Organism: Homo sapiens
Source: Harmonizome dataset GO Biological Process Annotations 2015
Set type: biological process

Genes (6):
- COPA (coat protein complex I subunit alpha)
- SCT (secretin)
- AQP1 (aquaporin 1 (Colton blood group))
- NPR3 (natriuretic peptide receptor 3)
- AQP5 (aquaporin 5)
- UCN (urocortin)

Gene set: pancreatic juice secretion
The regulated release of pancreatic juice by the exocrine pancreas into the upper part of the intestine. Pancreatic juice is slightly alkaline and contains numerous enzymes and inactive enzyme precursors including alpha-amylase, chymotrypsinogen, lipase, procarboxypeptidase, proelastase, prophospholipase A2, ribonuclease, and trypsinogen. Its high concentration of bicarbonate ions helps to neutralize the acid from the stomach. (Gene Ontology, GO_0030157)
Link: http://amigo.geneontology.org/amigo/term/GO:0030157
